# Mitosis-specific MRN complex (mMRN)

Organism: Homo sapiens
Source: HGNC gene groups

References: PMID:30297404.

Members (1):
- WDCP (WD repeat and coiled coil containing)

Further genes annotated to more specific terms (3):
- RAD50 (RAD50 double strand break repair protein)
- MRE11 (MRE11 double strand break repair nuclease)
- NBN (nibrin)

Identifier: HGNC group 3642
Child terms with annotated genes: MRN complex (3)
